Transcription factor: CXXC1 (CXXC finger protein 1)
Species: Homo sapiens
Database: ChEA3 tissue library, colon
Content: genes co-expressed with the factor in samples of this tissue

Co-expressed genes (300):
DCAF15, CLASRP, INO80E, INTS11, MIB2, ZNF76, SNRNP70, LMF2, RHOT2, TAF1C, HMG20B, ANAPC2, PRR14, YJU2B, ATG4B, HDAC10, PTOV1, ATP13A1, XAB2, SELENOO, STX10, KRI1, FBRSL1, TMEM259, POLRMT,
TRIR, DPH7, ABHD17A, EML3, PNKP, TAFAZZIN, ZBTB48, HEXD, PLA2G4B, FZR1, PANK4, CDC37, PNPLA6, VPS28, ZNF692, RNF31, FASTK, IL11RA, PAXX, PIH1D1, TEPSIN, DMAP1, OTUD5, TYK2, SSBP4,
LZTR1, WASH6P, NME3, SHARPIN, KIFC2, GGA3, IRF3, CDK5RAP3, ZNF513, NT5C, CRTC2, MBD1, GSDMD, PPP6R2, PRKD2, RFNG, RNF167, VPS9D1, FHOD1, CDK11A, CDK11B, TLE5, TCF25, DNAJC4, ARRDC1,
TJAP1, CCDC12, CLK2, MAEA, E4F1, TUBGCP6, FAM193B, NDOR1, CHKB, CIRBP, SPOUT1, HIP1R, ZNF276, CCS, CDK10, FBXL6, WASH2P, RXRB, NSUN5P2, GGA1, UBE2J2, YJEFN3, CSNK1G2, TRMT1, ARMC7,
SLC25A28, NUBP2, KLHDC4, REXO1, PPIL2, TELO2, DGKZ, HGS, PLA2G6, PCED1A, CHKB-CPT1B, DEF6, TRMT2A, APBB3, SCNN1D, EGLN2, EIF3G, DHPS, ARFGAP1, RING1, UNC93B1, WBP2, STK11IP, PPP4C, ABCB8,
SH2B1, SSNA1, ACAP3, C1orf159, EDC4, CHMP1A, NCAPH2, RFXANK, CCHCR1, UCKL1, CSNK1D, POLL, ZFTRAF1, MEN1, PACSIN1, FAM229A, QTRT1, MRPL41, NISCH, ECSIT, ATP6V0C, ABCA7, TMEM86B, DALRD3, GPS1,
LAMTOR4, CPSF1, AKAP17A, TBC1D10B, PPP1R12C, TOP3B, USP20, GUK1, MAP3K11, TSEN54, RAD9A, FBRS, ZNF865, ARHGAP4, FO538757.1, CPT1B, OGFR, CDIPT, CNOT3, STIMATE-MUSTN1, P2RY11, ULK3, TADA3, DEF8, FAAP100,
UBL7, ASCC2, TMC6, BRAT1, PHF1, NDUFV1, UBA52, DAZAP1, SLC66A2, YJU2, VPS16, SAP30BP, CBFA2T3, PILRB, TFEB, CORO7, ARHGEF1, MVB12A, NOSIP, MICAL1, ARRDC2, PNPLA2, MAN1B1, RP4-583P15.15, HPS1,
STK11, THOC6, RFX1, SCYL1, LRCH4, PIDD1, KAT2A, TAOK2, AURKAIP1, UBXN1, DDX41, HSH2D, C11orf68, AMDHD2, CTDSP1, TRAPPC1, PRKRIP1, EEF1D, UBXN6, WASHC1, CYBA, RPS16, ALDH16A1, SAXO4, STRADA,
TWF2, PIP4P1, FBXL15, GLI4, RUSF1, RAB24, SIPA1, PHKG2, FITM1, SLC27A3, DUS1L, PGLS, DPP7, KAT5, TSC2, CACTIN, SLC25A39, RP11-793H13.10, TNFRSF25, AL513523.1, AL513523.2, FAU, CCDC124, ARFGAP2, CSK,
DDX39A, ZNF444, MAP2K7, NOC4L, DUS3L, ZMIZ2, ACIN1, ATG4D, RPP21, TRAPPC14, WASH7P, TBC1D17, LDLRAP1, FAM156B, SART1, DENND4B, OAZ1, NCLN, CCDC88B, ARSA, MYPOP, STX4, TNIP2, CARMIL2, MOGS,
VAMP2, CTDP1, MTMR14, HSD17B8, AP1G2, USF2, AGER, NELFB, PCSK4, NAPRT, SF1, ARL6IP4, TMED1, PISD, MIGA2, DXO, WDR45, TNFRSF18, RP11-231C14.4, KCTD13, HSF1, RBM10, ARF5, INPP5K, LDB1
